Compound: CYPROHEPTADINE
Species: Homo sapiens
Database: DSigDB
Evidence: approved drug, ChEMBL activity

Targets (2):
- DRD1 (dopamine receptor D1): Potency 1995.3 nM
- CYP2D6 (cytochrome P450 family 2 subfamily D member 6 (gene/pseudogene)): AC50 12589.2 nM; Potency 3981.1 nM; Potency 2511.9 nM; Potency 12589.3 nM
